EBF1
Homo sapiens, Harmonizome dataset JASPAR Predicted Human Transcription Factor Targets 2025

early B-cell factor 1.  (NCBI Entrez Gene Database, 1879)

Link: https://ncbi.nlm.nih.gov/gene/1879
Set type: transcription factor
Association: target gene-transcription factor associations predicted using known transcription factor binding site motifs
Measurement: association by computational motif search

Genes (2500):
CT45A8, CT45A7, IL1RN, CT45A10, H4C15, POTEB3, EGFL7, TSPY10, ZBED1, DHRSX, UNC13D, SLC25A23, PLCXD1, GRK1, KCNH8, FAM9C, ERLN, LGALS7B, SYDE2, OPN1MW3, CORIN, CROCC2, CT45A5, PRKCSH, EPS8L2,
SPNS1, SPAG9, TMEM38A, NLRP3, SPIB, CLASP1, GAL3ST3, FAM25G, SLC39A13-AS1, NOTCH2NLB, ALPK3, GNG7, WIZ, DDB1, CCDC69, MAGEL2, SHOX, LILRB5, ALPP, SYT7, SDF4, PYDC1, LY6L, DOK7, BHLHE40,
CD209, PSG6, CDRT15L2, AURKAIP1, NPY4R2, SLC34A3, KCTD11, CHMP1A, SPATA33, PSG4, DAGLA, ACP4, LTBP3, PDXK, LINGO3, ABR, DSC3, CDK17, PTPN6, TRPV4, RSF1, NANOS3, ASF1B, SDC3, EBF4,
WNT11, RARRES1, NBPF10, PKMYT1, SCO2, APOBEC3G, ZMYND8, BOLA2B, CTAG1A, TPGS2, SMIM38, YJEFN3, ADAM33, PEAK3, IRF2BPL, GPSM1, ALG12, CRELD2, MLLT1, SLC48A1, PPP2R3B, TLX2, PRRT2, LILRA6, DNLZ,
CHIT1, CCDC187, UBL4A, GRID1, TRPV3, PRSS22, HR, RGL3, DPF1, WIPF1, IL18BP, MISP, KCNAB3, ZNF629, TMEM210, SLC6A4, ADAMTSL5, SLC2A6, LRIF1, BACE1, MMEL1, PVALEF, NPRL2, TFCP2L1, TAS1R3,
ANXA8L1, SYT2, LDLRAD1, ADCY1, RTN4R, ROM1, SLC16A11, CPNE7, MMS19, PPP1R13L, C1QTNF5, ARHGEF35, COPG2, APOBEC3F, ZDHHC14, IQSEC1, PDZD2, RELA, BAIAP2, GLT1D1, RAB22A, STX1A, TESMIN, KLHL25, CASZ1,
CD99, TINAGL1, ERICH1, RIN1, FXYD6-FXYD2, SUMO2, MAD1L1, AMFR, LAMA5, PTGER4, ZYX, CRYZ, RPL15, SUPT20HL2, ONECUT3, ZNF45, HSD17B4, TENT5C, MYH9, LAMC1, DNAAF9, OSGIN1, RGL2, GPR155, C2CD4C,
TXN2, AJUBA, CEACAM4, MAMDC4, CLSTN1, CEACAM8, CHST3, PXMP2, POLR1D, EPOR, TANK, STK4, GJC2, PKN2, ARL6IP1, MUC12, MCAM, HRAS, GAMT, ARPC4-TTLL3, PRSS56, SYS1, DUSP12, LY6G6F, SCRT2,
DAAM2-AS1, SCD5, CTBP1, SAA2, CTSE, CBLN3, PLIN4, POTEG, MARCKSL1, EPS8L3, TBX6, MYOCD, ANKRD65, SERF2, CHRM1, PRKCD, GOLT1A, AMH, CCDC33, ITPK1, MMAB, THBS3, BICDL2, ZNF287, CDK3,
PNMA8B, C1QTNF12, PRR35, FRMD4B, CDYL2, SPRR4, SPEGNB, EZR, AZIN2, FXR2, UBTD1, NAPB, XPO6, FBXO24, VWCE, KCNK5, GPR137B, CHST6, GAS7, TMBIM1, CCDC102A, SLC25A2, SYNRG, TBC1D3I, PPDPF,
TMSB15C, CRYBA2, HHATL, AK7, SRPK3, SRPX, SGPP2, SCGB3A1, FAM193B, SFTPA2, SHKBP1, APOBEC3D, OVOL3, CA8, SRMS, COLEC12, BCL2L1, MAMSTR, SPPL2C, KCNJ5, RAET1L, WASF1, PPAN-P2RY11, TM6SF2, TMC4,
KCP, SUSD1, BTBD17, MRPS25, FAXC, BCL11A, MMP28, MRGPRG, GPRIN1, BCL11B, SNTG2, GALNT9, AMIGO1, MICAL3, DNAH17, RCAN1, TLL2, JMY, ADAM8, ATP4B, CELF3, ELL, BAHD1, NR6A1, KIF4A,
GCGR, CXXC5, KIAA1328, POTEC, SOHLH1, NAALADL1, THOC3, ST3GAL2, KLF18, SIPA1L3, TYW3, PAX8, PEMT, ABO, CYBA, LAPTM5, ARHGAP30, CRIP2, TUBB4A, CCDC92B, SNED1, ARHGAP21, NEK8, KCNN3, PRDM8,
IRF8, OXTR, EEF2KMT, BEX2, DPCD, ZNF442, GNG3, LRRC74B, FLII, RAB4A-AS1, CCDC9B, RCOR1, SIGLEC11, SYNE3, GATA1, MPLKIP, KCNN4, TMEM196, GPR153, DPAGT1, LY75-CD302, RALA, TFF1, KLK1, WNT7B,
ZFAND1, CARD10, CPNE6, TCEA3, LILRA4, HRURF, KLHL21, GLUL, RIPK4, FAM236C, SH3RF1, HOXB13, MAPK12, MMD, HCST, CEL, KIF25, SUCLG1, ZNF540, NEMP2, VTCN1, ATP2C2, CCDC78, HAGHL, P4HB,
CRIPTO3, XPNPEP2, UBXN1, SMIM22, SEPTIN12, CDON, NTSR1, OSBPL5, GPR108, ZNF160, FBXL13, ZNF605, CHFR, CERS6, MYMK, HYCC1, RFLNA, SKI, EVC2, LIN9, PRKD2, PLEKHA3, VSX1, KDM2A, ADPRS,
RC3H2, FRAT2, UBE2Z, SLC6A19, MAPKAPK2, MAPK10, ST20-MTHFS, FYB2, FRMPD1, KLHL17, NOC2L, TFRC, DPYSL5, PIKFYVE, NTN4, GALNS, MYOZ3, ADCY5, DIRAS1, FOXD2, PLA2G3, ADAMTSL1, SRRM5, MRPL14, ICAM1,
CHST14, RAB6B, GRAMD2A, NTMT1, GNG13, FADS6, MAP4K5, ELL3, KCNC1, CTNS, DNAAF3, MCM7, MFSD2B, SERPINA2, PAM16, GRIK5, MSANTD2, INTS10, RTP2, SDF2L1, GAS6, ETNK2, ZG16B, LOC102724652, ZNF488,
FZD4, KLHL33, PRAMEF19, PRAMEF18, TADA1, HOXD3, SPPL2A, PHOX2A, USP32, FNBP1, PARD6G, SHISA5, PDE4C, FES, SLC38A4, ADCY6, ZNF335, INTS12, NAGPA, GH1, QRICH1, FSTL1, PWWP2B, FYCO1, ARHGAP36,
DUS1L, SDK2, BACE2, RTL8B, ANPEP, UBE2C, ELF2, FAM163B, LEFTY2, AP5B1, TUSC2, EPB41L2, MCRIP2, NDRG2, ITIH3, ZNF541, CLPX, GBA2, COPS9, AEBP1, UBE3B, ZNF367, CCNP, KRTAP5-11, NAT14,
UTF1, ADARB2, FSTL4, VPS9D1, KRTAP12-1, PEDS1, FAIM2, S100A9, SLC26A6, EVA1B, MICU2, NALCN, EGFL8, MRLN, TTLL10, NIPAL2, SAP25, CYTH1, FAM120B, CRY1, FBXO43, CFAP157, DLGAP2, PALM, RBM12B,
DMGDH, ACAN, RRAGD, PTGDS, NOG, SFXN5, ANKRD44, ETF1, SLC16A3, HES3, ANKRD30BL, RHBDF2, GREB1, RPH3AL, SUN1, ARL17B, MAN2C1, DRD5, PKN1, MGMT, TBC1D28, BGN, SLC24A4, GABRG3, TBL2,
TRIM6-TRIM34, FEM1C, SWSAP1, HLA-C, SLFN5, PTBP1, KCNG2, BCL3, CACNA1S, SH3BP2, CCDC8, TNNT3, KLHDC8A, GRIN2D, RIMS4, NANOS1, BAK1, PIP4P1, GLIS1, CLIC4, CLEC4F, SPIDR, CPLANE2, CDH22, PTGES3L-AARSD1,
RUNDC1, NATD1, TRAF4, OTOG, SF1, PDIA2, MYO1E, TNNI3, RAB38, ZMYM2, SPATA31A3, ANKRD13D, STOX1, ATP6V1E2, PRPH2, BCAR1, PABPN1L, FUOM, SNX20, TNFRSF11B, PYCR3, MBD4, GJB4, LYL1, LY6H,
KLK5, CEND1, ABCB9, PLPPR3, NAT16, CLN3, EXOC6B, SLC27A5, VWA5B2, AGER, DCST2, DCST1, KMT2D, CCNE2, SSBP2, SLC44A4, COL9A3, PRSS36, HIC2, SLC25A47, PEX10, BCL2L10, TFAP2C, CCDC24, IGF2BP1,
CGB2, KITLG, CFB, A1BG, GAA, GRIN2A, TBC1D24, RHOC, TNF, SH3PXD2A, DOCK6, SALL4, LCAT, CSHL1, EFHD2, PNMA3, HRH3, HES6, EVPL, MAPK3, RASGRP4, LHB, SARDH, TMEM208, OLFM1,
STMN1, RIMS2, GALNT18, PLXNB2, CYS1, EIF4G3, CRLF1, HID1, GPR50, PAQR5, UCN, NTF4, ADCY4, NTN1, CD248, ZNF496, B3GAT1, HIP1, ITGA8, KRT75, GRB10, NANOS2, CCDC71, KIF19, SLC43A2,
CNOT6L, LARP6, CALML5, RNASE3, RGL4, SIGLEC5, RXFP4, KCNK7, LRIT2, FAAP100, OGFR, DLEU7, UXS1, CHKB, SIGLEC8, TEX19, TRAIP, ARHGEF40, TMEM269, IGFL1, SLC45A1, NSUN6, ARL5B, MRPL38, SDR16C5,
APRT, UNC5A, AAMDC, RPLP2, PRKX, PDE6B, FOXO3B, CLCF1, CACNA1G, SAE1, PAQR6, DGCR6L, CYB561D1, STK33, CACNA1A, COL13A1, GGT1, TMEM161A, FCN2, SNX17, EIF2B4, ZBTB46, HAPLN3, TGFB1, OGDHL,
CCDC169-SOHLH2, IL11, ICA1, CREB1, GPR156, SHROOM1, MX1, TMEM229A, XKR5, SCX, CD93, KNDC1, TNFRSF18, RHEBL1, DPY19L2, MCPH1, DUSP28, TGIF2-RAB5IF, CSNK2A2, CSTB, ENPP7, ZNF703, TWF2, CHADL, EFNA3,
PSG8, IGSF3, FUT7, EPHA4, SLC25A1, RPS6KA4, GKN1, MYO5A, MZT2B, SLC30A2, PHF21B, SEMA3F, RETREG3, LRRC3C, P3H1, ERBB2, DRC5, CLTCL1, PLEKHD1, CGREF1, FOXP4, SMIM7, RNF217, PLXNB3, ATP2A3,
SIGLEC6, ARSJ, BRMS1L, PRKCB, PDPR, MTRR, NDST1, ZNF467, HELZ, SAP130, ZNF836, NR5A1, RASA4B, RAP1GDS1, HPSE, SHPK, PLEC, NR2F6, VWA1, AKTIP, UQCC2, COG1, LYPD2, MOAP1, LYSET,
MIA3, TBXA2R, SH3TC2, CACNA2D3, TBC1D10C, ARHGEF3, VANGL2, DESI2, ANO4, SLC18A3, RIMS3, TNFRSF13C, NBPF1, ZBTB7A, SATB2, DSEL, KCNMB3, TPGS1, JRK, METTL26, INSIG1, POC1B-GALNT4, MAN1B1, NRP1, ART3,
CDC40, ZNF395, GSDMD, SSTR4, SYPL1, ALLC, MRPL41, POLR1G, CTAG1B, CIMIP2B, TTC7A, CLTB, DENND1A, PACS1, FCMR, VWA3A, PMEPA1, PDCD1, RNASEH2A, SLC47A2, PLK5, LDHD, ARHGAP39, CNMD, TGFBR3L,
HELZ2, VPS72, WDR27, FAM50B, FBXO30, MFGE8, KCTD10, SUMO1, THAP7, MINDY4, PIEZO2, SIGLEC9, CPNE1, CYP17A1, NDST3, RPS6KA5, P2RX4, NCOR2, ZNF777, RILPL2, IGDCC3, CHORDC1, DLG1, IRF2BP1, SCARF2,
RGPD6, RBM24, SAMD14, TUB, NADK2, CENPP, MCIDAS, TIMM13, EFCAB6, ZSCAN2, CORO1B, POLL, ITGA11, PAWR, KIAA0753, TXNDC17, PLCE1, ZNF248, POLK, UBAC2, GOLGA6A, AK1, BNC1, ALDH3B1, CELSR3,
NRXN2, TSPAN9, EFNA5, GFRA4, CCDC177, AP2S1, NECTIN4, ZMAT3, MTMR9, LPAR5, ARHGAP12, TMEM250, NTNG2, CARD9, PEDS1-UBE2V1, STK24, ITGA7, KRTAP12-2, LINC02610, MYL12A, GBGT1, GADD45B, PACSIN2, SLC9A3, MIPEP,
SOST, PCYT2, HOXD10, LDLR, SERPINA9, TMEM121B, GSKIP, ATG2B, NTAN1, LCE3E, LAMTOR2, TCF7L1, RILPL1, PRR5, RNASEH1, ATP1A4, FERMT1, MAX, SLC25A37, PHC2, SLC1A2, SLC9A8, LZTR1, POTEI, MYO10,
TSHZ3, ACTRT2, NXPH3, CCM2, FCGBP, IPMK, POTEB, LRCOL1, TSPAN32, CREB3L4, SIPA1, DCAF1, TDRP, TAF11L7, CABP2, ZBTB18, NPPC, CHCHD10, PITPNM3, ELOVL2, SLC19A1, MSL1, UXT, OTULINL, SAAL1,
PLEKHG4B, PLCH1, APPBP2, ZFP36L2, USP17L22, GEMIN7, FGF22, BIN2, CELA1, CX3CL1, SLC17A9, CST1, NFASC, SLC5A5, PLA2G2C, LRWD1, WDR87, ABCA5, PYCR1, CEACAM7, FAM170B, ESAM, TACR1, SDC4, SLC7A3,
PODNL1, ST14, EFNA2, TLR9, KDELR1, KLF3, PTGIS, SCN5A, SLC17A7, PKD2L1, NHLRC1, CDK5R2, FOXQ1, VSIG2, SLC39A4, CDKN2D, PTGES3L, TMEM229B, CBFA2T3, LY6D, TAGAP, BAIAP3, CLDN5, FBXL15, TMC8,
ERAS, CEACAM5, SESN2, RING1, SAPCD1, DOK3, ANKK1, CHST13, POU5F2, CYP4F22, MBD6, SERPINE2, CIMAP1C, LINC02762, FTL, GPHRA, SSTR3, CDIP1, KRT15, SSMEM1, EML3, MNT, ZNF556, SUSD3, TTC16,
TRIM29, FAM131C, TSNAXIP1, INSM2, DOCK2, NSMF, SLC35D1, KCND1, TNNT2, RELT, S100A4, S100A3, RBM14-RBM4, DNMT1, S1PR2, CIMIP3, IRF9, ATXN10, SLC2A8, KRT18, RRAD, TEDC1, JMJD6, VDAC1, MAP3K2,
UPF2, DACT2, RABL2A, SBF1, KIAA0319, IP6K1, RTL5, RABIF, VSIR, INSRR, CD68, SPNS2, BPIFB2, MRGPRF, BTN2A1, ZFP36L1, CDHR5, CSF1, SUSD2, NLRC3, SAP30L, KDELR2, BEND7, OIP5, RAP1GAP,
TMEM256, DYNC1LI1, GNL1, CD8B, MUC6, DAB2IP, KLK4, CCDC106, CYP1A1, NUTM2F, SIM1, DEFB4A, TENM1, PTGS1, SIGLEC14, MMP24, DIPK1C, EML1, RPL13A, MAP3K10, MICALL2, MSANTD4, PIP5K1C, JUP, LLGL1,
NID2, BEGAIN, RIPPLY3, MYO15A, HNF4G, THEM6, NUP62, PLPP4, FAM107A, IFNL4, HERC3, AVPR2, HBA1, SEH1L, TMEM115, MTOR, LGALS12, SYT3, CRTAC1, SCAF1, CEP131, PRKCZ, ATP8B2, CD79B, SLC35B2,
CLIC6, AHDC1, KCNH4, LRP5, LMBR1, ZSCAN21, SBK1, LNX2, CRIP3, CASTOR1, CD59, MUC2, MYSM1, HNF1B, ADORA2A, AP2A2, BHLHA15, GSR, CEP72, CLN6, TIFAB, NKIRAS1, PTGES2, RGMA, IGLL1,
TEKT4, LMNB2, PAEP, TSPAN8, JAK1, S100A7, MEF2D, CDK18, NHSL1, FASN, PYCARD, PRKAG2, CMA1, ACAP2, ANGPTL8, CCNC, FGFR3, FAM236B, ACAA2, AAAS, CEACAM6, TSPAN31, MTLN, ABCC9, KREMEN2,
NICOL1, USH1G, IL2RB, TCIRG1, MFNG, GOT2, AIRE, FZR1, SCGB1D1, P4HA1, ERVMER34-1, SEC14L2, FAM110D, SPACA9, RNF222, SGMS1, MAB21L4, SLC45A3, NUTF2, FXYD5, DMXL2, ADI1, ZFPM1, RIMBP3C, RIMBP3,
SPOUT1, SMAD3, ZNF205, MTMR4, KCNH3, CADM3, HYAL2, SNN, CCDC68, ZMAT5, TRIP10, EEIG1, LPIN2, SALL2, IGFALS, PLEKHH3, FAM20C, MYO7B, HRNR, PRTN3, LPCAT2, RNF152, RGS9BP, LAD1, LHFPL3,
SNTB1, SLC4A1, ZNF799, PTF1A, DUSP5, IBTK, IRGC, STARD3, SLC26A1, DPT, ACD, CASKIN1, PPM1J, ICAM4, PLA2G10, HNRNPA2B1, VEGFA, EXOC3L1, KLHDC7A, CEBPA, RELL1, INTS15, NHSL3, LMTK1, NBPF20,
LEP, GRB2, TECPR2, CINP, AK8, AVPI1, UCHL5, TSPY8, TSPY4, TSPY9, FOXE1, CDC42BPA, ACER2, MAN1A1, RGPD5, SAXO4, PLEKHA2, RALGDS, STH, LYSMD4, PGAP1, MSLN, HDDC3, NUDT19, MDGA1,
CELSR2, ECSCR, ZFP92, PLA2G6, METTL23, PRNP, TNNI2, KHDRBS3, SLC6A20, ANO1, DMRTA2, TMEM205, SCUBE1, HEBP2, TSPAN2, SGK3, HNRNPC, TNFSF13, RUNDC3A, ERC2, PLPP2, PSG11, TRERF1, PLET1, AMOTL2,
RSPO2, PRPSAP1, SERPINC1, CEBPD, GLIPR2, CACNA1H, ITM2A, F3, ZGLP1, HES2, ESPN, VPS28, ZFAND3, S100A6, IFITM10, GINS4, ZNF600, SMARCD2, DIP2C, CGB1, B4GALNT1, ENG, IRAK1, RHBDF1, ZCWPW2,
TRPM7, NLRP9, CDK4, INO80D, ZNF155, CLDN9, UNC119, SAA2-SAA4, VPS54, ANKRD42-DT, PBX2, CD40, ANK3, ISG15, ZNF829, ZNF568, SLC4A2, THAP12, COQ9, CIAPIN1, PACS2, KCNA4, PARD3, BARX1, PDLIM3,
RBM20, ARF5, HMG20B, AFAP1L1, LACTBL1, SLC22A23, HSD11B2, ZNF662, PNMA8C, LRRC15, KANK3, PTRHD1, NNMT, DXO, NFYA, PCDHGA5, YARS2, PRXL2B, TMEM164, CLDN19, ARL8A, ZNF570, OR7D2, CCT6B, SCMH1,
CPPED1, WNT3A, MCOLN2, SLC39A7, OBP2B, DPEP2, ANKRD45, TOX2, NHEJ1, ART5, UNC79, BTBD7, ANKRD40CL, TENM4, DMPK, SH2D3C, LRP3, ST6GALNAC6, ZHX2, PTPRE, ZNF83, APEH, PSMD10, ATG4A, KIF1A,
ADSS1, DISP3, KRT79, PIP5KL1, SLC6A8, CCND2, DCP1A, ANKRD33B, SYCE1, MRPL39, CARD16, TRDMT1, DOC2B, KRTAP8-1, CD99L2, RNF103-CHMP3, IFT57, USP19, AIPL1, RASA4, PROP1, SIRT6, ANKRD24, RADIL, HOOK3,
SEMA6B, NKX1-1, HS3ST1, BARX2, CEACAM21, AQP2, ANKRD16, OR10J1, ZNF281, SLC25A10, PTPRT, AGA-DT, PHKG1, TRIM33, SIX2, CD58, MICALL1, PRAM1, VTI1B, BCAP31, ARL6IP4, PER2, FRAS1, APAF1, IKBIP,
INPP5K, CYP2W1, MEDAG, TANGO2, CRYBG1, SLC25A21, GABBR1, FBXL16, SMIM1, FAM219A, METAP1, IL20RA, SRRM2, OR7C2, ZBTB44, SCN9A, LHFPL5, SSRP1, SMIM24, DIPK2A, MYO18A, ZSCAN18, DENND3, TTYH2, RAB4A,
NFATC1, ANKRD2, CCDC43, NOTUM, TPM2, TERB1, HSPA12B, REEP4, ISM2, CSGALNACT1, ZMYND10, TAF2, PHPT1, INPP5F, SLC66A3, TMEM276, ITPR3, FLT1, PANK1, PPTC7, KRT17, CTAG2, HSPA6, TMEM215, PPIL6,
CARMIL3, NPIPA2, PUSL1, TOM1L2, DRC3, LCN9, FEV, CCS, GPR179, TAMALIN, SLC13A5, OR10W1, DARS1, CCR7, B3GNT9, HSPG2, CYB561, PRR20E, ANO9, TMEM86B, NUBP2, PPIC, TTC34, OLFM4, ABCB10,
FBN1, NEURL2, MLEC, DOCK5, CT47B1, APMAP, GNGT2, VARS1, CIBAR2, PITPNM2, DNASE1L2, FAM90A24, TSR3, GNPTG, ABCB6, GP1BB, PANO1, TDRKH, KLHDC9, PGRMC1, UBE2L3, COX4I2, TMIGD2, CHERP, CHN1,
MTCL1, HACD4, DECR2, GH2, PRSS58, TELO2, WDSUB1, CIMIP1, SMDT1, XYLT1, DACH1, DLK1, MKNK2, GALK1, ATP8A1, CCDC188, NCOA3, HHIPL1, KCNH7, CD37, DIS3L2, NUP43, HMGA1, PCDHA4, PEA15,
MUTYH, KDM6B, TSKU, USP6NL, SLC29A1, ACVR1, UPP2, RBP1, PDSS1, SCN4A, KLF6, FOXO6, ADAMTS20, NDUFB11, PEAK1, USP25, SCAMP5, GNA12, BMP1, NT5DC3, CD34, ATP6V0E1, APLNR, ZNG1A, PNMA6A,
PDE9A, OLFML1, RBMS1, RPP21, GNPDA1, HLF, GOLGA6L2, LMF1, PDZRN4, ACADS, CACNG6, ACTG1, CPNE2, RARRES2, SLC16A14, PSG7, FRYL, SLK, CTXND1, TCEAL6, ALAS1, CERK, N4BP2L1, UBAP2, EGR4,
PGLYRP4, TZMP1, DHRS4L2, PPP1R14B, RAX2, TIGD2, MELTF, CNRIP1, CDAN1, NTMT2, ANKDD1A, PXDN, PRDX5, ANO2, PHYHIP, MALL, FAT3, TEAD4, DIO3, IGF2, VPS52, RPS18, KRT36, APOL1, STK32A,
ZNF385C, ZNF554, SLC66A2, SLC26A9, TMPPE, GLB1, ASMTL, FAM43B, TTLL11, TRAPPC2L, CD24, EVI5L, NRTN, USP11, CEP43, CD164, SYT5, PIK3AP1, CHMP4C, SPATA31E1, FLNA, BCAS4, COPS7A, PTH1R, HSFX2,
DNAJC11, LEPROT, DLG5, EIF3G, DHDDS, TRMT61A, ESCO1, GPR176, CYFIP1, DPYSL2, FLCN, PSTPIP2, GIT1, RASGRF1, VAX1, YTHDF1, SLIT3, NUDT1, MRM2, CLSPN, RNFT1-DT, INVS, ERP44, CABCOCO1, OPA3,
MYL9, MFSD1, SPPL3, SPANXN3, PCSK4, MED16, MYCL, SEC61A2, SHD, PDZD11, PPP6R2, TMEM132E, MAPK8IP2, SHANK2, KRTAP5-7, COPS7B, DGAT1, TPPP3, AQP12A, MOXD1, RER1, VPS36, CCER1, TSKS, MAP4K3,
INHBB, RORA, LRRC32, METTL8, PURG, WRN, SOCS6, IER5L, HOXA3, LKAAEAR1, KISS1R, KRT13, ETHE1, ZNF506, RGS17, SGSM1, BRSK2, ALDH5A1, GPLD1, PRKCE, STAC2, TBATA, PPP1R3G, LCN10, UNC13A,
SLC7A8, UBE2J2, APOA1, GABBR2, USP17L30, USP17L28, USP17L23, USP17L20, USP17L5, USP17L29, USP17L26, USP17L27, USP17L24, USP17L25, USP17L15, USP17L13, IST1, MKNK1, MOB3C, HSH2D, RFX4, H3C7, MATN3, TK1, KRTAP5-4,
ADCY8, ARHGEF7, ALKBH4, LNX1, BIN3, NKX3-1, SELENOW, DIAPH1, POGZ, CYP27C1, ADAMTSL2, PPP3CB, ZBTB26, CEP83, ERICH4, SLC6A14, ANOS1, VPS4B, SLC25A34, TMA7B, TSPAN10, ITPR1, TLDC2, GLI4, DRD2,
ENTHD1, GADL1, MTMR12, S1PR5, PDE6D, SPTLC2, FGF8, RABEP2, ASPHD1, FER1L6, TMC6, AMER1, PACSIN3, POLR1B, ABHD3, TRPV2, ELOF1, LILRA5, LY86, INCA1, ASB10, S100P, PTPMT1, FXYD3, TGFBI,
YARS1, CATSPERQ, ZGPAT, ZNF790, CUEDC2, SLC12A4, SPOCK2, NBR1, BRCA1, CHRD, PPY, WEE1, ETFA, MAG, TTC7B, COL6A2, TMEM59L, APOBR, LPAR3, NEURL1B, LNPEP, FCRL6, ALPL, SERP2, RANBP10,
SOWAHD, IFT25, ZNF764, UBALD1, INS-IGF2, TCF20, HAPSTR1, CDX1, CRELD1, NF1, HSPA12A, CHRND, SYCP2, ISX, MED21, GLTPD2, CYP2E1, RHOD, R3HDML, LEMD1, RCN3, TMEM242, PNPO, FGD4, PFKL,
TSPAN4, CHRNB1, ARHGAP6, TRIT1, PTPRS, MORF4L1, ADORA3, DNMT3L, DCDC2B, ICAM3, SORBS1, SELENOO, RASL12, KBTBD13, ENAH, TAFAZZIN, TMEM42, LAS1L, CNFN, MAP3K9, FAM110A, MADD, CNGB1, SOX7, WHRN,
MYT1, ELMO3, KRT76, NT5C3B, AQP7, VASP, AKAP8L, IL4I1, TLE7, ACTL7B, CIAO3, AQP12B, DMTN, BRME1, PHF23, ASCL2, TNFRSF6B, TRIM14, MUC5B, ELP3, GNPNAT1, STAT3, TUT4, FCN3, ACADVL,
NCOA2, KCNIP4, PLPBP, GPAT2, PWWP2A, FAM120C, OR52I2, SNCAIP, SLCO4C1, LCE2B, LSR, CLDN15, TRIO, CYB5R1, PTPN7, EPN3, XIAP, GPR63, PRSS12, PIGQ, NHLRC4, JPH4, FUS, CARD14, DDX18,
CCNI, PILRA, PLSCR1, FADS2, EEIG2, SMIM44, UPK3B, TRIP6, SMAD5, RIN3, AKR7A2, SLC66A1, ESX1, ZNF845, CERS2, GPR157, TMEM35B, LRTM2, NUDT22, ATP2A1, SNX5, MPST, GJA4, ZNF425, ZNF398,
SYNGR3, HBA2, ADGRG3, SPATA1, XRCC2, ZNF579, CLMP, HMBOX1, INTS9, GPR152, FAM180A, CYP26B1, YBX2, ACKR5, MSRA, FBXL7, RNF39, SCARF1, RAB23, TSSK1B, CD151, ABRACL, RETREG1, SYNE4, TIPE1,
PRDM12, HEXB, KCNK12, CCDC40, NT5C, ZNF853, H2BC26, GPNMB, MPZ, MYORG, TAF3, DSCAML1, NOTO, INPP5D, OAZ1, JSRP1, NDUFAF3, NKG7, GAS2, CABP1, STX2, MESP2, EIF2D, NISCH, CNIH2,
TP53TG5, CT47A7, CT47A4, CT47A3, CT47A2, CT47A1, CT47A9, CT47A8, CT47A6, CT47A5, CT47A12, CT47A11, CT47A10, TBC1D9, SRF, PDGFRB, PUS7, PRPF6, WASF2, H2AC25, MED24, CA10, SLC23A1, COMTD1, OPLAH,
OTOP2, SLC5A8, PNMA6E, RPS29, TALDO1, MEX3D, EPHA1, CCT3, LIMS2, PHRF1, IL19, VOPP1, TNRC6C, CAMTA2, CENPM, SMIM45, EMC3, MDK, CAPN5, CELSR1, ERG28, SORCS2, ONECUT1, NUP88, ANKLE2,
KBTBD4, PARP2, SEL1L, NDST2, GMIP, RPL26, INSM1, CLEC4D, ZP4, KLK14, GOLGA6L10, PKP3, GPR78, SVIL, FOXN4, KYAT1, ZC3H18, ANKZF1, SLC25A20, ATG9A, NYX, SMYD3, GIGYF1, PLA2G2E, SULT2B1,
ZC3H4, SETD5, ADO, KLK6, VPS26C, PABPC1L2A, STK39, PRSS57, SF3A2, SPSB3, KANSL1, ARHGEF10L, TMEM238L, PLPPR2, PIERCE1, MATN1, ZDHHC13, IL7, HERC4, TAC4, DHRS4, ELMO1, HERC1, IL32, SEPTIN5,
GTPBP4, FGD3, RNF103, RBM15, LOXL3, IQCE, IRAG1, PRKAA1, SGCA, TMEM243, TMEM89, EXOC7, BIRC7, RNF122, SMPD4, PRICKLE4, TRABD, HS3ST4, ZFP57, ZNF786, ARF1, CAMK2N2, PNKP, SYT10, VENTX,
CSTF1, PYROXD2, ADAMTS4, TNFRSF12A, ADAMTS8, POM121C, SFTPB, TRAPPC3, UPK2, HSPA4L, RASA3, UQCC5, CENPX, TRIOBP, ZCCHC2, ALG1, MAPRE2, NIPSNAP1, TADA3, ALPG, ZDHHC9, TFR2, HOXC4, PLA2G12B, PSAPL1,
TGM1, NCBP3, FAM90A11, ELP2, SLC39A6, AXIN2, MAGEA4, NCAM1, GPR39, PTPN5, VGLL2, FLRT1, MSANTD1, JOSD1, MT4, BAG5, BOLA3, FASTK, ATP8B1, GVQW3, GIPC1, ICA1L, SCGB1C2, TERT, H2BC4,
HMGA2, UBXN8, TRANK1, CASP6, ATP10A, CPA4, STK40, ZNF653, DPH7, DPYSL4, PARP6, GDPD3, UQCR10, EPS15, ATG16L2, CXCL12, CHRDL2, ELP6, WHR1, PPP1R3E, EHMT1, CTRB1, ADGRG1, SLAMF9, PBXIP1,
BDKRB2, MEA1, DUOX1, CACNG4, FAM110C, CXCL3, IAH1, CABP7, TSEN54, CASKIN2, NOL9, MAGI2, TOR4A, FHOD1, MOCS1, RNF186, PLA2G4D, GATA5, CAV3, ADNP2, ATOX1, BCL7C, FLT3LG, WDR90, SETD1A,
SCAPER, PTPRK, RASAL3, FNDC4, GALNT10, CATSPER4, SLURP2, SPRED2, TBPL1, MOV10L1, HOXB8, GOT1L1, SDCCAG8, ERBIN, ORAI3, ROPN1, CABLES2, KLHL40, NAV1, RPS6KL1, TIMP3, NOL4L, SERPINA4, SERPINA5, MERTK,
CFAP410, GARIN3, KCNG1, PLTP, OR13C2, APOB, PLXNC1, ZMYND11, KCNQ3, SLCO3A1, ZNRD2, SLC25A51, SEMA6C, UGT2B17, ACTN1, TUBB8B, TRIM68, KL, RBMY1D, ADGRG5, RGPD8, ERG, FOXD3, ADISSP, MCRIP1,
NEO1, ACBD7, EHMT2, OR8D4, MUCL3, HAAO, XKR7, IMPDH2, PRPF38B, APBB1, POLR2L, LINGO1, TMEM68, MACROH2A1, SLC7A6, ZNF674, FZD9, DOCK10, LHFPL6, KIAA0319L, CYP2R1, JMJD4, PRSS35, ZNHIT1, KMT2C,
KLF10, ASB2, ZNF274, DPYS, ERO1B, POPDC1, MTX1, CFC1B, PILRB, KRTAP5-3, SNRPD2, TSPEAR, TSC22D4, ZDHHC8, LILRB2, AP1S2, GSG1L, PRDM4, FANCB, MOSPD2, RTKN, RNF223, SHARPIN, ZNHIT2, SLC6A1,
KTI12, RNASET2, C1D, MED14, VPS51, CATSPERH, DENND6A, DNAJA4, ITGA5, GRB14, FYN, ECM2, TMEM259, GSTT2B, GPR20, ELP5, PLEKHN1, SOS2, SKIL, HMX3, ENOSF1, FCRLA, TMPRSS9, KIF13B, RNF14,
CSDC2, PCOLCE2, CNPPD1, FNDC11, TUSC1, ZNF594, SIGLEC16, ATP6V0B, LRRC24, PPEF2, ABCB7, TUBA1C, ACTL9, PPP1CC, SNX13, FAM221B, SLC7A4, EIF2AK2, VSIG8, SH2B2, ANAPC1, TRARG1, SMIM47, PDE10A, TMIE,
FAM131A, IRX1, CFAP46, VWF, MAP3K14, PTPN18, PPP1R1B, TBC1D10B, MYL11, NDUFA2, ONECUT2, LRRC49, PTGES, SPATA2L, CSRP2, MYBPC2, S100B, ZNF683, KRABD5, PTPRZ1, KIAA2012, RSPH3, NTN5, MTA2, CDH24,
CDC45, NOD1, POMC, IRGQ, MCF2L2, FAM9A, CSH2, CSH1, FAM181A, S100A12, ISCA1, ARHGAP40, CPLX3, ZFP62, ENTPD8, RNF212, NOL12, CNTN3, CHST5, CETN2, NSDHL, SLC25A22, CIZ1, GYPC, TM2D1,
CELF6, NR1D1, PARK7, ZNF841, ZNF432, SLC33A1, PLEKHG2, ZDHHC11, SKAP1, ZNF337, ABHD12, ATF3, FTCD, MCC, JPH1, TRIM52, PSG5, CDC20, KRT6B, KRT6C, TAS1R2, NFATC3, CCBE1, APCDD1L, GNG14
